Organism: Homo sapiens
Source: TransmiR v3, ChIP-seq

Level 1: binding at a predicted promoter (184):
hsa-mir-1208 hsa-mir-1843 hsa-mir-5087 hsa-mir-3190 hsa-mir-6737 hsa-mir-12119 hsa-mir-922 hsa-mir-6511a-2 hsa-mir-3913-2 hsa-mir-4737 hsa-mir-563 hsa-mir-3661 hsa-mir-6505 hsa-mir-3180-2 hsa-mir-12122 hsa-mir-4503 hsa-mir-29b-2 hsa-mir-5584 hsa-mir-6800 hsa-mir-3124 hsa-mir-4706 hsa-mir-3692 hsa-mir-27b hsa-mir-6083 hsa-mir-7845
hsa-mir-152 hsa-mir-3202-2 hsa-mir-4696 hsa-mir-5194 hsa-mir-335 hsa-mir-3137 hsa-mir-7-3 hsa-mir-885 hsa-mir-1244-1 hsa-mir-10398 hsa-mir-3134 hsa-mir-12118 hsa-mir-3150b hsa-mir-548o hsa-mir-4678 hsa-mir-181d hsa-mir-6813 hsa-mir-24-1 hsa-mir-6753 hsa-mir-6880 hsa-mir-106b hsa-mir-6717 hsa-mir-4802 hsa-mir-2355 hsa-let-7e
hsa-mir-1234 hsa-mir-93 hsa-mir-4999 hsa-mir-4633 hsa-mir-12130 hsa-mir-5004 hsa-mir-4677 hsa-mir-1-1 hsa-mir-548f-3 hsa-mir-3928 hsa-mir-4728 hsa-mir-4754 hsa-mir-3978 hsa-mir-3615 hsa-mir-23b hsa-mir-4260 hsa-mir-4516 hsa-mir-146b hsa-mir-25 hsa-mir-378e hsa-mir-133a-2 hsa-mir-649 hsa-mir-1237 hsa-mir-657 hsa-mir-5692c-2
hsa-mir-1470 hsa-mir-7155 hsa-mir-10525 hsa-mir-12136 hsa-mir-10394 hsa-mir-3178 hsa-mir-12121 hsa-mir-658 hsa-mir-3940 hsa-mir-4441 hsa-mir-4773-2 hsa-mir-4712 hsa-mir-626 hsa-mir-338 hsa-mir-3188 hsa-mir-4420 hsa-mir-652 hsa-mir-4477a hsa-mir-6796 hsa-mir-3614 hsa-mir-1976 hsa-mir-1183 hsa-mir-5093 hsa-mir-4726 hsa-mir-10395
hsa-mir-6784 hsa-mir-4437 hsa-mir-6773 hsa-mir-6755 hsa-mir-4804 hsa-mir-4479 hsa-mir-1284 hsa-mir-628 hsa-mir-7112 hsa-mir-6757 hsa-mir-6777 hsa-mir-4669 hsa-mir-6515 hsa-mir-3180-1 hsa-mir-4793 hsa-mir-1302-10 hsa-mir-92b hsa-mir-4716 hsa-mir-3180-3 hsa-mir-128-1 hsa-mir-2467 hsa-mir-4440 hsa-mir-6775 hsa-mir-6818 hsa-mir-6842
hsa-mir-5002 hsa-mir-608 hsa-mir-8075 hsa-mir-1301 hsa-mir-6081 hsa-mir-759 hsa-mir-3960 hsa-mir-99b hsa-mir-619 hsa-mir-12127 hsa-mir-568 hsa-mir-219a-1 hsa-mir-1180 hsa-mir-3202-1 hsa-mir-7703 hsa-mir-671 hsa-mir-6132 hsa-mir-2861 hsa-mir-6721 hsa-mir-3171 hsa-mir-548ak hsa-mir-6859-2 hsa-mir-5690 hsa-mir-4638 hsa-mir-6859-4
hsa-mir-606 hsa-mir-194-2 hsa-mir-6859-1 hsa-mir-4304 hsa-mir-3913-1 hsa-mir-125a hsa-mir-6787 hsa-mir-3679 hsa-mir-6770-2 hsa-mir-1184-1 hsa-mir-181c hsa-mir-4435-1 hsa-mir-6883 hsa-mir-5787 hsa-mir-651 hsa-mir-6741 hsa-mir-6077 hsa-mir-1302-3 hsa-mir-1250 hsa-mir-10399 hsa-mir-33b hsa-mir-7705 hsa-mir-4519 hsa-mir-6529 hsa-mir-22
hsa-mir-4746 hsa-mir-1258 hsa-mir-192 hsa-mir-6073 hsa-mir-4734 hsa-mir-548z hsa-mir-5698 hsa-mir-564 hsa-mir-29c

Level 2: binding at a promoter supported by high-throughput data (346):
hsa-mir-6812, hsa-mir-6865, hsa-mir-6882, hsa-mir-3942, hsa-mir-4695, hsa-mir-185, hsa-mir-6831, hsa-mir-942, hsa-mir-6729, hsa-mir-33a, hsa-mir-324, hsa-mir-484, hsa-mir-6734, hsa-mir-4315-2, hsa-mir-6770-3, hsa-mir-769, hsa-mir-6808, hsa-mir-7110, hsa-mir-21, hsa-mir-611, hsa-mir-6746, hsa-mir-4766, hsa-mir-641, hsa-mir-3677, hsa-mir-1236,
hsa-mir-550a-1, hsa-mir-3655, hsa-mir-4295, hsa-mir-589, hsa-mir-6785, hsa-mir-5187, hsa-mir-6885, hsa-mir-6133, hsa-mir-4701, hsa-mir-7976, hsa-mir-3115, hsa-mir-937, hsa-mir-6879, hsa-mir-6846, hsa-mir-3162, hsa-mir-4525, hsa-mir-8055, hsa-mir-3939, hsa-mir-6806, hsa-mir-4707, hsa-mir-548aw, hsa-mir-4784, hsa-mir-6770-1, hsa-mir-4504, hsa-mir-3173,
hsa-mir-5047, hsa-mir-5089, hsa-mir-6859-3, hsa-mir-17, hsa-mir-6509, hsa-mir-664a, hsa-mir-4449, hsa-mir-6878, hsa-mir-6508, hsa-mir-5000, hsa-mir-6743, hsa-mir-4498, hsa-mir-19a, hsa-mir-3160-1, hsa-mir-6084, hsa-mir-3138, hsa-mir-555, hsa-mir-19b-1, hsa-mir-4761, hsa-mir-6833, hsa-mir-4777, hsa-mir-3176, hsa-mir-4657, hsa-mir-223, hsa-mir-6780b,
hsa-mir-5009, hsa-mir-4485, hsa-mir-4453, hsa-mir-943, hsa-mir-6749, hsa-mir-6862-1, hsa-mir-4727, hsa-mir-636, hsa-mir-4448, hsa-mir-6855, hsa-mir-632, hsa-mir-6798, hsa-mir-623, hsa-mir-3150a, hsa-mir-98, hsa-mir-548al, hsa-mir-7109, hsa-mir-4258, hsa-mir-3181, hsa-mir-1255b-2, hsa-mir-6726, hsa-mir-3136, hsa-mir-6803, hsa-mir-339, hsa-mir-548o-2,
hsa-mir-4664, hsa-mir-3140, hsa-mir-6850, hsa-mir-1278, hsa-mir-6733, hsa-mir-3153, hsa-mir-591, hsa-mir-5094, hsa-mir-607, hsa-mir-613, hsa-mir-548u, hsa-mir-3157, hsa-mir-5088, hsa-mir-32, hsa-mir-3653, hsa-mir-6797, hsa-mir-4306, hsa-mir-6869, hsa-mir-593, hsa-mir-3680-1, hsa-let-7d, hsa-mir-4781, hsa-mir-3671, hsa-mir-7113, hsa-mir-6762,
hsa-mir-3609, hsa-mir-7108, hsa-mir-1273c, hsa-let-7a-1, hsa-mir-5697, hsa-mir-148a, hsa-mir-186, hsa-mir-4723, hsa-mir-765, hsa-mir-3605, hsa-mir-6070, hsa-mir-7161, hsa-mir-4444-1, hsa-mir-548e, hsa-mir-6822, hsa-mir-4659a, hsa-mir-4506, hsa-mir-6791, hsa-mir-1306, hsa-mir-648, hsa-mir-148b, hsa-mir-1289-1, hsa-mir-3165, hsa-mir-499a, hsa-mir-6506,
hsa-let-7f-2, hsa-mir-6742, hsa-mir-4438, hsa-mir-3139, hsa-mir-6766, hsa-mir-6847, hsa-mir-1227, hsa-mir-3680-2, hsa-mir-320a, hsa-mir-6864, hsa-mir-30c-1, hsa-mir-4690, hsa-mir-6804, hsa-mir-562, hsa-mir-659, hsa-mir-6853, hsa-mir-6790, hsa-mir-6834, hsa-mir-4745, hsa-mir-3658, hsa-mir-1290, hsa-mir-6848, hsa-mir-1343, hsa-mir-6739, hsa-mir-1539,
hsa-mir-1285-1, hsa-mir-193a, hsa-mir-101-1, hsa-mir-548k, hsa-let-7i, hsa-mir-3662, hsa-mir-5706, hsa-mir-6769a, hsa-mir-4315-1, hsa-mir-1469, hsa-mir-933, hsa-let-7f-1, hsa-mir-6871, hsa-mir-92a-1, hsa-mir-5001, hsa-mir-6840, hsa-mir-6781, hsa-mir-939, hsa-mir-612, hsa-mir-640, hsa-mir-4467, hsa-mir-6758, hsa-mir-6890, hsa-mir-6852, hsa-mir-6786,
hsa-mir-4326, hsa-mir-1825, hsa-mir-6854, hsa-mir-3916, hsa-mir-6873, hsa-mir-340, hsa-mir-6884, hsa-mir-3121, hsa-mir-1307, hsa-mir-3192, hsa-mir-586, hsa-mir-6821, hsa-mir-95, hsa-mir-6793, hsa-mir-4308, hsa-mir-6889, hsa-mir-4771-2, hsa-mir-505, hsa-mir-2278, hsa-mir-940, hsa-mir-20a, hsa-mir-301a, hsa-mir-6820, hsa-mir-1288, hsa-mir-1226,
hsa-mir-761, hsa-mir-6866, hsa-mir-378d-2, hsa-mir-6802, hsa-mir-4515, hsa-mir-1914, hsa-mir-103a-2, hsa-mir-4750, hsa-mir-6728, hsa-mir-5091, hsa-mir-6856, hsa-mir-5090, hsa-mir-4725, hsa-mir-4511, hsa-mir-3917, hsa-mir-4749, hsa-mir-6825, hsa-mir-130b, hsa-mir-762, hsa-mir-6837, hsa-mir-320b-2, hsa-mir-616, hsa-mir-454, hsa-mir-3189, hsa-mir-4786,
hsa-mir-569, hsa-mir-3691, hsa-mir-191, hsa-mir-6789, hsa-mir-4434, hsa-mir-4644, hsa-mir-548bb, hsa-mir-4782, hsa-mir-647, hsa-mir-3158-1, hsa-mir-6748, hsa-mir-4730, hsa-mir-8072, hsa-mir-4489, hsa-mir-637, hsa-mir-643, hsa-mir-4663, hsa-mir-4658, hsa-mir-597, hsa-mir-6511a-1, hsa-mir-4534, hsa-mir-638, hsa-mir-30d, hsa-mir-425, hsa-mir-4512,
hsa-mir-4691, hsa-mir-5581, hsa-mir-301b, hsa-mir-544b, hsa-mir-30b, hsa-mir-194-1, hsa-mir-6750, hsa-mir-548a-3, hsa-mir-3122, hsa-mir-18a, hsa-mir-101-2, hsa-mir-6759, hsa-mir-6776, hsa-mir-4257, hsa-mir-579, hsa-mir-550a-2, hsa-mir-6844, hsa-mir-3618, hsa-mir-4424, hsa-mir-590, hsa-mir-6849, hsa-mir-6877, hsa-mir-6810, hsa-mir-2277, hsa-mir-3654,
hsa-mir-4738, hsa-mir-30e, hsa-mir-3198-2, hsa-mir-3130-2, hsa-mir-103a-1, hsa-mir-4779, hsa-mir-6079, hsa-mir-140, hsa-mir-877, hsa-mir-7974, hsa-mir-5587, hsa-mir-4642, hsa-mir-3656, hsa-mir-365b, hsa-mir-6512, hsa-mir-6832, hsa-mir-6501, hsa-mir-1909, hsa-mir-3652, hsa-mir-6727, hsa-mir-4647, hsa-mir-4263, hsa-mir-6816, hsa-mir-4744, hsa-mir-6752,
hsa-mir-6862-2, hsa-mir-210, hsa-mir-4720, hsa-mir-6735, hsa-mir-4748, hsa-mir-621, hsa-mir-3064, hsa-mir-576, hsa-mir-558, hsa-mir-215, hsa-mir-2909, hsa-mir-3126, hsa-mir-4753, hsa-mir-6516, hsa-mir-4796, hsa-mir-6751, hsa-mir-3607, hsa-mir-6826, hsa-mir-4721, hsa-mir-4646, hsa-mir-1254-1

Transcription factor: NR2C2 (nuclear receptor subfamily 2 group C member 2)
